Organism: Homo sapiens
Source: Gene Ontology annotations
Aspect: molecular function
Evidence codes: IBA biological aspect of ancestor; IDA direct assay; IEA electronic annotation; IMP mutant phenotype; ISS sequence or structural similarity; NAS non-traceable author statement

Genes annotated directly (17):
- ABI1 (abl interactor 1): enables, ISS; IEA
- AFAP1L2 (actin filament associated protein 1 like 2): enables, IDA PMID:17412687; IBA
- CD24 (CD24 molecule): enables, IDA PMID:11313396; IBA
- EGFR (epidermal growth factor receptor): enables, IDA PMID:11336639; IDA PMID:2176151
- ERBB3: enables, IDA (has input ERBB2) PMID:7556068
- ERCC6 (ERCC excision repair 6, chromatin remodeling factor): enables, IDA PMID:17626041
- GHR (growth hormone receptor): enables, IEA; ISS (part of growth hormone receptor signaling pathway; has input JAK2) PMID:8063815
- GHRL (ghrelin and obestatin prepropeptide): enables, IMP PMID:15350694
- GRM5 (glutamate metabotropic receptor 5): enables, IDA (has input FYN) PMID:24012003; IEA
- HTR2A (5-hydroxytryptamine receptor 2A): enables, IEA
- IL6ST (interleukin 6 cytokine family signal transducer): enables, IDA (occurs in plasma membrane; directly positively regulates protein tyrosine kinase activity) PMID:19915009
- NRG1 (neuregulin 1): enables, IDA PMID:19632177; IDA PMID:7556068; IDA PMID:8702723; IBA
- PAK2 (p21 (RAC1) activated kinase 2): enables, IDA PMID:11121037
- PIM1 (Pim-1 proto-oncogene, serine/threonine kinase): enables, IMP (has input EPHA3) PMID:16186805
- PRKCD (protein kinase C delta): enables, IDA (has input ABL1; part of cellular response to hydrogen peroxide) PMID:10713049
- SRC: enables, NAS (has input PTK2) PMID:20018849
- STAP1 (signal transducing adaptor family member 1): enables, IDA (has input TEC; part of positive regulation of B cell receptor signaling pathway) PMID:10518561

Complexes and other annotated entities (1):
- Amyloid-beta protein 42 oligomeric complex: enables, IDA (has input ABL1; occurs in hippocampal formation; occurs in neuronal cell body; has input ABL1; occurs in hippocampal formation) PMID:24658113; IDA (has input EPHA4; occurs in hippocampal formation; part of positive regulation of ephrin receptor signaling pathway) PMID:24658113

Further genes annotated to more specific terms (18):
VEGFA, NRG3, ALKAL1, NGF, LTK, EGF, AGRN, DGKQ, EFNA5, HBEGF, ALKAL2, BTC, GREM1, AREG, ALK, EREG, CCL5, ANGPT4

GO term: protein tyrosine kinase activator activity
Increases the activity of a protein tyrosine kinase, an enzyme which phosphorylates a tyrosyl phenolic group on a protein.
Identifier: GO:0030296
Parent terms: is a protein kinase activator activity
Child terms with annotated genes: transmembrane receptor protein tyrosine kinase activator activity (14); receptor signaling protein tyrosine kinase activator activity (5)
